Pilaralisib analogue
Homo sapiens, Probes & Drugs

Targets (4):
- PIK3CA (phosphatidylinositol-4,5-bisphosphate 3-kinase catalytic subunit alpha): inhibitor; biochemical pActivity 7.41
- PIK3CB (phosphatidylinositol-4,5-bisphosphate 3-kinase catalytic subunit beta): inhibitor; biochemical pActivity 6.42
- PIK3CD (phosphatidylinositol-4,5-bisphosphate 3-kinase catalytic subunit delta): inhibitor; biochemical pActivity 7.44
- PIK3CG (phosphatidylinositol-4,5-bisphosphate 3-kinase catalytic subunit gamma): inhibitor; biochemical pActivity 7.64
